Relations of Homo sapiens PLOD1 in curated interaction databases, through Pathway Commons

PLOD1 interacts with ACLY (BioGRID) [PMID 35831314]; AHNAK (BioGRID) [PMID 35831314]; AKAP1 (BioGRID) [PMID 34079125]; ALDH1B1 (BioGRID) [PMID 35831314]; ALG13 (IntAct/BioGRID) [PMID 28514442, 33961781]; ARHGEF16 (BioGRID) [PMID 35831314]; ARHGEF18 (BioGRID) [PMID 33961781]; ARIH2 (BioGRID) [PMID 31253590]; ATXN2L (BioGRID) [PMID 35831314]; AUH (BioGRID) [PMID 32877691]; BIRC2 (IntAct/BioGRID) [PMID 30561431]; BMI1 (IntAct) [PMID 34316702]; C1QTNF1 (BioGRID) [PMID 33961781]; C9orf40 (IntAct/BioGRID) [PMID 28514442, 33961781]; CACYBP (BioGRID) [PMID 35831314]; CALR (BioGRID) [PMID 33961781]; CALR3 (BioGRID) [PMID 34079125]; CALU (BioGRID) [PMID 34079125]; CAND1 (IntAct/BioGRID) [PMID 21145461]; CANX (BioGRID) [PMID 35271311]; CAP1 (BioGRID) [PMID 35831314]; CBL (BioGRID) [PMID 36470425]; CDC7 (IntAct/BioGRID) [PMID 32707033]; CDCA3 (BioGRID) [PMID 22939629]; CFTR (IntAct) [PMID 36012204].
PLOD1 interacts with CHERP (IntAct/BioGRID) [PMID 28514442, 33961781]; CHMP4B (BioGRID) [PMID 31586073]; CIT (BioGRID) [PMID 31586073]; CLEC16A (BioGRID) [PMID 36538041]; CLPP (BioGRID) [PMID 32628020]; CNDP2 (BioGRID) [PMID 35831314]; CNOT4 (BioGRID) [PMID 35831314]; COL12A1 (BioGRID) [PMID 33961781]; COL13A1 (BioGRID) [PMID 33961781]; COL14A1 (IntAct/BioGRID) [PMID 28514442, 33961781]; COL16A1 (BioGRID) [PMID 33961781]; COL18A1 (IntAct/BioGRID) [PMID 28514442, 33961781]; COL1A1 (IntAct/BioGRID) [PMID 26848503, 28514442, 33961781]; COL21A1 (BioGRID) [PMID 33961781]; COL23A1 (BioGRID) [PMID 33961781]; COL25A1 (IntAct/BioGRID) [PMID 28514442, 33961781]; COL2A1 (IntAct/BioGRID) [PMID 28514442, 33961781]; COL4A1 (IntAct/BioGRID) [PMID 28514442, 33961781]; COL4A2 (IntAct/BioGRID) [PMID 28514442, 33961781]; COL4A4 (BioGRID) [PMID 33961781]; COL4A5 (IntAct/BioGRID) [PMID 28514442, 33961781]; COL4A6 (IntAct/BioGRID) [PMID 28514442, 33961781]; COL5A1 (IntAct/BioGRID) [PMID 28514442, 33961781]; COL6A1 (IntAct/BioGRID) [PMID 28514442, 33961781]; COL6A2 (IntAct/BioGRID) [PMID 28514442, 33961781].
PLOD1 interacts with COL9A3 (BioGRID) [PMID 33961781]; COLGALT1 (BioGRID) [PMID 26344197]; COLQ (IntAct/BioGRID) [PMID 28514442, 33961781]; COPS5 (IntAct/BioGRID) [PMID 21145461]; COQ8A (IntAct/BioGRID) [PMID 32707033]; CPSF6 (BioGRID) [PMID 35271311]; CTSS (BioGRID) [PMID 34709727]; CUL1 (IntAct/BioGRID) [PMID 21145461]; CUL2 (IntAct/BioGRID) [PMID 21145461]; CUL3 (IntAct/BioGRID) [PMID 21145461]; CUL4B (IntAct/BioGRID) [PMID 21145461]; CUL5 (IntAct/BioGRID) [PMID 21145461]; CYB5R3 (BioGRID) [PMID 31536960]; CYLD (BioGRID) [PMID 31067453]; DCLK2 (IntAct/BioGRID) [PMID 32707033]; DCUN1D1 (IntAct/BioGRID) [PMID 21145461]; DDX1 (BioGRID) [PMID 22939629]; DDX6 (BioGRID) [PMID 35831314]; DLGAP4 (BioGRID) [PMID 35831314]; DNAJB11 (BioGRID) [PMID 33957083]; DNAJB12 (BioGRID) [PMID 33957083]; DNAJC10 (BioGRID) [PMID 33957083]; DNAJC25 (BioGRID) [PMID 33957083]; DNAJC3 (BioGRID) [PMID 33957083]; DNAJC30 (BioGRID) [PMID 33957083].
PLOD1 interacts with DNAJC7 (BioGRID) [PMID 35831314]; DNM2 (BioGRID) [PMID 35831314]; DPP4 (BioGRID) [PMID 34709727]; DSP (BioGRID) [PMID 35831314]; DUSP11 (IntAct/BioGRID) [PMID 28514442, 33961781]; DUSP14 (BioGRID) [PMID 28675297]; E2F4 (BioGRID) [PMID 35253629]; ECT2 (BioGRID) [PMID 31586073]; EFTUD2 (BioGRID) [PMID 28515276]; EGFR (BioGRID) [PMID 35384245]; ELAVL1 (BioGRID) [PMID 35831314]; EMC1 (BioGRID) [PMID 27342126]; EMC2 (BioGRID) [PMID 27342126]; EP300 (BioGRID) [PMID 33742100]; EPHA10 (IntAct/BioGRID) [PMID 35384245]; EPHA7 (BioGRID) [PMID 33961781]; EZH2 (BioGRID) [PMID 36517590]; FBXO6 (IntAct/BioGRID) [PMID 22268729, 30833792, 32409323]; FOXA1 (IntAct/BioGRID) [PMID 28514442, 33961781, 34591612]; FUCA1 (BioGRID) [PMID 35831314]; GABARAP (IntAct) [PMID 20562859]; GABARAPL1 (IntAct) [PMID 20562859]; GABARAPL2 (IntAct) [PMID 20562859]; GAN (BioGRID) [PMID 33961781]; GART (BioGRID) [PMID 35831314].
PLOD1 interacts with GEMIN5 (BioGRID) [PMID 22863883]; GNPTG (BioGRID) [PMID 33961781]; GPX4 (BioGRID) [PMID 35831314]; GRB2 (IntAct/BioGRID) [PMID 31980649]; GRB7 (BioGRID) [PMID 34718347]; GTF2I (BioGRID) [PMID 35831314]; H2AX (IntAct/BioGRID) [PMID 20000738]; HADHB (BioGRID) [PMID 31536960]; HK1 (BioGRID) [PMID 31536960]; HMCES (BioGRID) [PMID 35831314]; HNRNPA1 (IntAct/BioGRID) [PMID 25324306, 28514442, 33961781]; HNRNPA2B1 (BioGRID) [PMID 35831314]; HNRNPA3 (BioGRID) [PMID 33961781, 35831314]; HNRNPH1 (IntAct/BioGRID) [PMID 28514442, 33961781, 35271311]; HNRNPH2 (IntAct/BioGRID) [PMID 26344197, 26496610, 28514442, 33961781]; HNRNPL (BioGRID) [PMID 28611215]; HSPA13 (BioGRID) [PMID 33957083]; HSPA1A (BioGRID) [PMID 35831314]; HSPA1B (BioGRID) [PMID 35831314]; HSPA5 (BioGRID) [PMID 33957083]; HSPA6 (BioGRID) [PMID 35831314]; HSPA7 (BioGRID) [PMID 35831314]; HSPA8 (BioGRID) [PMID 32687490]; HSPA9 (BioGRID) [PMID 35831314]; HSPD1 (BioGRID) [PMID 35831314].
PLOD1 interacts with IGF1R (IntAct/BioGRID) [PMID 35384245]; INSR (IntAct/BioGRID) [PMID 35384245]; ISG15 (BioGRID) [PMID 16009940]; KDM3B (IntAct/BioGRID) [PMID 28514442, 33961781]; KIF14 (BioGRID) [PMID 31586073]; KIF18B (IntAct/BioGRID) [PMID 28514442, 33961781]; KIF1B (IntAct/BioGRID) [PMID 28514442, 33961781]; KIF3B (IntAct/BioGRID) [PMID 30021884]; LARP7 (BioGRID) [PMID 26725010]; LARS1 (BioGRID) [PMID 35831314]; LATS2 (IntAct/BioGRID) [PMID 24255178, 32707033]; LMBR1L (BioGRID) [PMID 31073040]; LRRC47 (IntAct/BioGRID) [PMID 30021884]; LRRC59 (BioGRID) [PMID 34079125]; LRRK2 (IntAct) [PMID 31046837]; LRWD1 (BioGRID) [PMID 35831314]; LSM12 (BioGRID) [PMID 35831314]; MAP1B (BioGRID) [PMID 35777956]; MAP1LC3A (IntAct) [PMID 20562859]; MAP3K3 (IntAct) [PMID 14743216]; MEX3D (IntAct/BioGRID) [PMID 28514442, 33961781]; MIR1-2 (BioGRID) [PMID 28431233]; MIR10B (BioGRID) [PMID 28431233]; MIR122 (BioGRID) [PMID 28431233]; MIR128-2 (BioGRID) [PMID 28431233].
PLOD1 interacts with MIR141 (BioGRID) [PMID 28431233]; MIR143 (BioGRID) [PMID 28431233]; MIR15A (BioGRID) [PMID 28431233]; MIR15B (BioGRID) [PMID 28431233]; MIR17 (BioGRID) [PMID 28431233]; MIR18A (BioGRID) [PMID 28431233]; MIR18B (BioGRID) [PMID 28431233]; MIR199A2 (BioGRID) [PMID 28431233]; MIR19A (BioGRID) [PMID 28431233]; MIR19B1 (BioGRID) [PMID 28431233]; MIR206 (BioGRID) [PMID 28431233]; MIR20A (BioGRID) [PMID 28431233]; MIR214 (BioGRID) [PMID 28431233]; MIR221 (BioGRID) [PMID 28431233]; MIR222 (BioGRID) [PMID 28431233]; MIR29B1 (BioGRID) [PMID 28431233]; MIR34A (BioGRID) [PMID 28431233]; MIR34B (BioGRID) [PMID 28431233]; MIR363 (BioGRID) [PMID 28431233]; MIR7-2 (BioGRID) [PMID 28431233]; MIR7-3 (BioGRID) [PMID 28431233]; MIR9-1 (BioGRID) [PMID 28431233]; MIR9-2 (BioGRID) [PMID 28431233]; MIR98 (BioGRID) [PMID 28431233]; MIRLET7A1 (BioGRID) [PMID 28431233].
PLOD1 interacts with MIRLET7A2 (BioGRID) [PMID 28431233]; MIRLET7A3 (BioGRID) [PMID 28431233]; MIRLET7B (BioGRID) [PMID 28431233]; MIRLET7C (BioGRID) [PMID 28431233]; MIRLET7D (BioGRID) [PMID 28431233]; MIRLET7E (BioGRID) [PMID 28431233]; MIRLET7F1 (BioGRID) [PMID 28431233]; MIRLET7F2 (BioGRID) [PMID 28431233]; MIRLET7G (BioGRID) [PMID 28431233]; MIRLET7I (BioGRID) [PMID 28431233]; MMGT1 (BioGRID) [PMID 27342126]; MSI2 (BioGRID) [PMID 35831314]; MTHFD1 (BioGRID) [PMID 35831314]; MVK (BioGRID) [PMID 35831314]; MYC (BioGRID) [PMID 29467282, 35013218, 36424410]; MYCN (BioGRID) [PMID 35013218]; MYO10 (BioGRID) [PMID 36861887]; NAE1 (BioGRID) [PMID 26344197]; NCBP1 (IntAct) [PMID 32960270]; NCBP2 (IntAct) [PMID 32960270]; NCDN (BioGRID) [PMID 22863883]; NFATC1 (IntAct/BioGRID) [PMID 28514442, 33961781]; NHLRC2 (BioGRID) [PMID 30397336]; NIN (BioGRID) [PMID 28718761]; NOSIP (BioGRID) [PMID 35831314].
PLOD1 interacts with NR2C2 (BioGRID) [PMID 30463901]; NTRK1 (BioGRID) [PMID 25921289]; NUPR1 (BioGRID) [PMID 32780723]; OBSL1 (BioGRID) [PMID 24711643]; ODF2 (IntAct/BioGRID) [PMID 28514442, 33961781]; OFD1 (IntAct/BioGRID) [PMID 26638075]; P3H3 (IntAct/BioGRID) [PMID 28514442, 33961781]; P3H4 (IntAct/BioGRID) [PMID 28514442, 33961781]; PABIR2 (IntAct/BioGRID) [PMID 28514442, 33961781]; PABPC1 (BioGRID) [PMID 35831314]; PABPC4 (BioGRID) [PMID 35831314]; PDE4B (BioGRID) [PMID 34039624]; PDIA3 (IntAct/BioGRID) [PMID 17170699]; PDIA4 (BioGRID) [PMID 34079125]; PHB1 (BioGRID) [PMID 27025967]; PLD6 (BioGRID) [PMID 35007762]; PLEC (BioGRID) [PMID 35831314]; PLEKHA4 (BioGRID) [PMID 31091453]; PLK4 (IntAct/BioGRID) [PMID 28514442, 33961781]; PLOD2 (IntAct/BioGRID) [PMID 28514442, 33961781]; PLOD3 (BioGRID) [PMID 33961781]; POR (BioGRID) [PMID 26344197]; PRKN (BioGRID) [PMID 35509820]; PRRC2B (IntAct/BioGRID) [PMID 28514442, 33961781]; PTPN11 (BioGRID) [PMID 35831314].
PLOD1 interacts with PTPRN (IntAct/BioGRID) [PMID 27880917]; PTPRO (BioGRID) [PMID 28675297]; PTPRU (BioGRID) [PMID 28675297]; PYGB (BioGRID) [PMID 35831314]; RAF1 (BioGRID) [PMID 36244648]; RBM7 (IntAct/BioGRID) [PMID 28514442, 33961781]; RC3H1 (BioGRID) [PMID 30209976]; RC3H2 (BioGRID) [PMID 30209976]; RECQL4 (BioGRID) [PMID 29229926]; RHOA (BioGRID) [PMID 31871319]; RHOG (BioGRID) [PMID 31871319]; RIGI (BioGRID) [PMID 32513696]; RND3 (BioGRID) [PMID 31871319]; RNF113A (BioGRID) [PMID 35819319]; RNF169 (IntAct) [PMID 21252943]; RNF4 (BioGRID) [PMID 29180619]; RPGRIP1L (IntAct/BioGRID) [PMID 26638075]; RPN2 (BioGRID) [PMID 36168628]; RPS6KA5 (IntAct/BioGRID) [PMID 32707033]; RYBP (IntAct/BioGRID) [PMID 34316702]; SCARA3 (BioGRID) [PMID 33961781]; SEC61B (BioGRID) [PMID 34079125]; SEPHS2 (BioGRID) [PMID 35831314]; SGK3 (IntAct/BioGRID) [PMID 32707033]; SH2D4A (BioGRID) [PMID 35831314].
PLOD1 interacts with SH3KBP1 (BioGRID) [PMID 35831314]; SIRT6 (BioGRID) [PMID 34244565]; SIRT7 (BioGRID) [PMID 22586326]; SNRNP70 (BioGRID) [PMID 29802200]; SSBP1 (BioGRID) [PMID 35831314]; STAU1 (BioGRID) [PMID 36232890]; STK11 (BioGRID) [PMID 36736316]; STXBP2 (BioGRID) [PMID 35831314]; SULT1A1 (BioGRID) [PMID 35831314]; SYNE3 (BioGRID) [PMID 34079125]; TAOK2 (IntAct/BioGRID) [PMID 32707033]; TCTN1 (IntAct/BioGRID) [PMID 26638075]; TCTN3 (IntAct/BioGRID) [PMID 26638075]; TERF1 (BioGRID) [PMID 20811636]; TERF2 (BioGRID) [PMID 20811636]; TGOLN2 (BioGRID) [PMID 35696571]; TIPARP (BioGRID) [PMID 35439318]; TJP2 (IntAct/BioGRID) [PMID 24255178]; TMEM106B (BioGRID) [PMID 33545068]; TOMM22 (BioGRID) [PMID 31536960]; TOMM40 (BioGRID) [PMID 31536960]; TOMM5 (BioGRID) [PMID 31536960]; TRADD (IntAct/BioGRID) [PMID 30561431]; TRIM67 (BioGRID) [PMID 36215168]; TXNRD1 (BioGRID) [PMID 35831314].
PLOD1 interacts with U2SURP (IntAct/BioGRID) [PMID 28514442, 33961781]; USP4 (BioGRID) [PMID 23022198]; VAPA (BioGRID) [PMID 34079125]; VDAC1 (BioGRID) [PMID 31536960]; VDAC2 (BioGRID) [PMID 31536960]; VDAC3 (BioGRID) [PMID 31536960]; WDFY1 (BioGRID) [PMID 35831314]; WDFY4 (IntAct/BioGRID) [PMID 30021884]; WWP2 (BioGRID) [PMID 31048545]; ZBED2 (BioGRID) [PMID 33961781]; ZDHHC5 (IntAct) [PMID 31402609]; ZNF106 (IntAct/BioGRID) [PMID 28514442, 33961781]; ZRANB1 (BioGRID) [PMID 35944360].